Organism: Homo sapiens
Source: Enrichr library Rummagene signatures
Set type: gene sets mined from supplementary tables of open-access papers
Resource: https://rummagene.com/

Labelled up (43):
ABCA2, ABCA4, ABRA, ADORA2B, AIDA, ALDH5A1, AMZ1, ARRDC4, ASPG, BIRC7, BMP8A, BMP8B, CAPN1, CASTOR2, CASTOR3P, CBLIF, CD40, CLEC10A, CLEC4G, CNTN1, COL15A1, COL9A1, CPLX2, CRISPLD1, CRP,
CTU1, DPPA4, ENTPD1, EPHA10, ERN2, ESAM, EZHIP, F2RL2, FAM170B, FAM222B, FAM24A, FAM24B, FAM43A, FASN, FBXL22, FBXO10, FOXI3, FOXJ2

Gene set: PMC8863667-Table 1.docx-0-GSE13522 CTRL VS T CRUZI Y STRAIN INF SKIN 129 MOUSE UP
Study: PMC8863667, GSE13522
